Pericyte, Undefined
Mus musculus, CellMarker 2.0

Cell Ontology: CL:0000669
Papers: Single-Cell Transcriptome Atlas of Murine Endothelial Cells. Cell 2020 (PMID 32059779) | Fate mapping and scRNA sequencing reveal origin and diversity of lymph node stromal precursors. Immunity 2022 (PMID 35358427)
Tissue: Undefined
Condition: normal

Marker genes (4):
- Pdgfrb (platelet derived growth factor receptor, beta polypeptide): experiment (PMID 32059779)
- Mylpf (myosin light chain, phosphorylatable, fast skeletal muscle): experiment (PMID 35358427)
- Mef2c (myocyte enhancer factor 2C): experiment (PMID 35358427)
- Rgs5 (regulator of G-protein signaling 5): experiment (PMID 35358427)
